Organism: Homo sapiens
Source: Enrichr library Azimuth 2023
Set type: marker genes of a cell type
Resource: https://azimuth.hubmapconsortium.org/

Genes (9):
COL25A1, KCNIP4, KIRREL1, FBN2, PDGFRA, CRABP1, LAMP5, PRELID2, FREM2

Gene list: Motor Cortex-cluster-LAMP5+ CRABP1+ Layer 5-6 GABAergic Neuron
